Organism: Drosophila melanogaster
Source: Gene Ontology annotations
Aspect: cellular component
Evidence codes: IBA biological aspect of ancestor; IDA direct assay; ISS sequence or structural similarity

Genes annotated directly (6):
- CG5421 (uncharacterized protein): part of, IBA
- Vha36-1 (Vacuolar H[+] ATPase 36kD subunit 1): part of, IBA
- Vha36-2 (Vacuolar H[+] ATPase 36kD subunit 2): part of, ISS; IBA
- Vha36-3 (Vacuolar H[+] ATPase 36kD subunit 3): part of, ISS; IBA
- VhaAC45 (Vacuolar H[+] ATPase AC45 accessory subunit): part of, IBA
- VhaAC45RP (VhaAC45-related protein): part of, IDA PMID:34620624; IBA

Genes annotated directly: part of, ISS (5):
- VhaAC39-2 (Vacuolar H[+] ATPase AC39 subunit 2)
- Vha14-2 (Vacuolar H[+] ATPase 14kD subunit 2)
- VhaPPA1-2 (Vacuolar H[+] ATPase PPA1 subunit 2)
- Vha68-1 (Vacuolar H[+] ATPase 68kD subunit 1)
- Vha68-3 (Vacuolar H[+] ATPase 68kD subunit 3)

Further genes annotated to more specific terms (28):
ATP6AP2, CG11269, CG14671, CG9592, RNASEK, Vha100-1, Vha100-2, Vha100-3, Vha100-4, Vha100-5, Vha13, Vha14-1, Vha16-1, Vha16-2, Vha16-3, Vha16-4, Vha16-5, Vha26, Vha44, Vha55, Vha68-2, VhaAC39-1, VhaM9.7-a, VhaM9.7-b, VhaM9.7-c,
VhaM9.7-d, VhaPPA1-1, VhaSFD

GO term: proton-transporting V-type ATPase complex
A proton-transporting two-sector ATPase complex that couples ATP hydrolysis to the transport of protons across a concentration gradient. The resulting transmembrane electrochemical potential of H+ is used to drive a variety of (i) secondary active transport systems via H+-dependent symporters and antiporters and (ii) channel-mediated transport systems. The complex comprises a membrane sector (V0) that carries out proton transport and a cytoplasmic compartment sector (V1) that catalyzes ATP hydrolysis. V-type ATPases are found in the membranes of organelles such as vacuoles, endosomes, and lysosomes, and in the plasma membrane.
Identifier: GO:0033176
Synonyms: hydrogen-translocating V-type ATPase complex
Parent terms: is a proton-transporting two-sector ATPase complex; is a cation-transporting ATPase complex; is a ATPase complex
Child terms with annotated genes: vacuolar proton-transporting V-type ATPase complex (34); proton-transporting V-type ATPase, V0 domain (20); proton-transporting V-type ATPase, V1 domain (11); plasma membrane proton-transporting V-type ATPase complex (14)
